Organism: Saccharomyces cerevisiae S288C
Source: Gene Ontology annotations
Aspect: biological process
Evidence codes: IEA electronic annotation

Genes annotated directly (2):
- SGA1 (glucan 1,4-alpha-glucosidase): involved in, IEA
- STA1: involved in, IEA

Further genes annotated to more specific terms (62):
CDA1, SHP1, AAP1, GAS4, FKS1, MRX18, GSY2, GLC3, GTB1, PBR1, EXG1, SUC2, KEG1, KRE5, ATG2, SNX4, GSC2, RHO1, PGM2, YHL012W, GLC8, ROT2, GLG2, GIP2, UGP1,
GAS3, EXG2, GAS2, PGM1, EGH1, SPR1, KAR2, HOC1, KNH1, YPI1, SMI1, FKS3, CWH41, MNN5, KRE9, ATG3, GAS1, HSV2, GSY1, BIG1, KRE6, MNN2, GDB1, GAC1, ATG45,
ATG18, ATG21, SKN1, PGU1, GPH1, ATG12, GAS5, CDA2, GLG1, HKR1, TRS65, PPG1

GO term: polysaccharide metabolic process
The chemical reactions and pathways involving a polysaccharide, a polymer of many (typically more than 10) monosaccharide residues linked glycosidically.
Identifier: GO:0005976
Synonyms: polysaccharide metabolism
Parent terms: is a carbohydrate metabolic process; is a macromolecule metabolic process
Child terms with annotated genes: polysaccharide biosynthetic process (39); polysaccharide catabolic process (20); substituted mannan metabolic process (1); cell wall polysaccharide metabolic process (21); glucan metabolic process (55); pectin metabolic process (1)
